# RNA polymerase II CTD heptapeptide repeat kinase activity

Organism: Xenopus laevis
Source: Gene Ontology annotations
Aspect: molecular function
Evidence codes: IEA electronic annotation; ISS sequence or structural similarity

Catalysis of the reaction: ATP + RNA polymerase II large subunit CTD heptapeptide repeat (consensus YSPTSPS) = ADP + H+ + phosphorylated RNA polymerase II.

Genes annotated directly (1):
- dyrk1a.S (dual specificity tyrosine-(Y)-phosphorylation regulated kinase 1A S homeolog): enables, IEA; ISS

Genes annotated directly: enables, IEA (14):
- cdk1.L (cyclin-dependent kinase 1 L homeolog)
- cdk1.S (cyclin-dependent kinase 1 S homeolog)
- cdk12.L (cyclin-dependent kinase 12 L homeolog)
- cdk12.S (cyclin-dependent kinase 12 S homeolog)
- cdk13.L (cyclin-dependent kinase 13 L homeolog)
- cdk19.L (cyclin-dependent kinase 19 L homeolog)
- cdk19.S (cyclin-dependent kinase 19 S homeolog)
- cdk7.L (cyclin-dependent kinase 7 L homeolog)
- cdk8.L (cyclin-dependent kinase 8 L homeolog)
- cdk8.S (cyclin-dependent kinase 8 S homeolog)
- cdk9.L (cyclin-dependent kinase 9 L homeolog)
- cdk9.S (cyclin-dependent kinase 9 S homeolog)
- dyrk1a.2.L (dual-specificity tyrosine-(Y)-phosphorylation regulated kinase 1A, gene 2 L homeolog)
- dyrk1a.L (dual specificity tyrosine-(Y)-phosphorylation regulated kinase 1A L homeolog)

Identifier: GO:0008353
Synonyms: RNA polymerase II carboxy-terminal domain kinase activity
Parent terms: is a protein serine/threonine kinase activity; is a RNA polymerase II CTD heptapeptide repeat modifying activity
Child terms with annotated genes: RNA polymerase II CTD heptapeptide repeat S5 kinase activity (1)
